leukocyte
Sus scrofa, TISSUES (Jensen lab), knowledge channel; confidence from 1 to 5

Any of the blood cells that are colorless, lack hemoglobin, contain a nucleus, and include the lymphocytes, monocytes, neutrophils, eosinophils, and basophils.

Identifier: BTO:0000751
Parent terms: is a hematopoietic cell
Child terms with annotated genes: granulocyte (4); lymphocyte (6); monocyte (1)
Aspect: BrendaTissueOBO

Genes annotated directly (3):
- NPG1 (protegrin 1): confidence 4, UniProtKB-RC
- SERPINB1 (serpin family B member 1): confidence 4, UniProtKB-RC
- ALOX15 (arachidonate 15-lipoxygenase): confidence 4, UniProtKB-RC

Further genes annotated to more specific terms (10):
- AZU1 (azurocidin 1)
- DGKA (diacylglycerol kinase alpha)
- HSPA6 (heat shock protein family A (Hsp70) member 6)
- IL12RB2 (interleukin 12 receptor subunit beta 2)
- IL2 (interleukin 2)
- LOC100624329 (zinc finger X-chromosomal protein)
- PIK3CG (phosphatidylinositol-4,5-bisphosphate 3-kinase catalytic subunit gamma)
- PIK3R5 (phosphoinositide-3-kinase regulatory subunit 5)
- PSEN2 (presenilin 2)
- S100A12 (S100 calcium binding protein A12)
